antigen processing and presentation of endogenous peptide antigen via MHC class Ib
Homo sapiens, Gene Ontology annotations

The process in which an antigen-presenting cell expresses a peptide antigen of endogenous origin on its cell surface in association with an MHC class Ib protein complex. The peptide is typically a fragment of a larger endogenous protein which has been degraded within the cell. Class Ib here refers to non-classical class I molecules, such as those of the HLA-E gene family.

Identifier: GO:0002476
Synonyms: endogenous peptide antigen processing and presentation via MHC class Ib
Parent terms: is a antigen processing and presentation of peptide antigen via MHC class Ib; is a antigen processing and presentation of endogenous peptide antigen
Child terms with annotated genes: antigen processing and presentation of endogenous peptide antigen via MHC class Ib via ER pathway (1)
Aspect: biological process
Evidence codes: IBA biological aspect of ancestor; IDA direct assay

Genes annotated directly (3):
- HLA-E (major histocompatibility complex, class I, E): involved in, IDA PMID:9754572; IBA
- HLA-F (major histocompatibility complex, class I, F): involved in, IDA PMID:28636952; IBA
- HLA-G (major histocompatibility complex, class I, G): involved in, IDA PMID:7584149; IDA PMID:8805247; IBA

Genes annotated directly: involved in, IBA (11):
- AZGP1 (alpha-2-glycoprotein 1, zinc-binding)
- HLA-A (major histocompatibility complex, class I, A)
- HLA-B (major histocompatibility complex, class I, B)
- HLA-C (major histocompatibility complex, class I, C)
- HLA-H (major histocompatibility complex, class I, H (pseudogene))
- RAET1E (retinoic acid early transcript 1E)
- RAET1G (retinoic acid early transcript 1G)
- RAET1L (retinoic acid early transcript 1L)
- ULBP1 (UL16 binding protein 1)
- ULBP2 (UL16 binding protein 2)
- ULBP3 (UL16 binding protein 3)

Further genes annotated to more specific terms (1):
TAP2
